Gene list: FGFR1 -> STAT Signaling
Species: Homo sapiens
Database: Enrichr library Elsevier Pathway Collection
Set type: genes taking part in a curated pathway
Resource: http://www.transgene.ru/disease-pathways/

Genes (13):
JAK2 STAT1 SRC FGF2 FGF10 FGF5 STAT3 STAT5B FGF4 FGF1 FGF6 STAT5A FGFR1
